LETM2
Homo sapiens, miEAA, miRTarBase mature

microRNAs (28):
hsa-miR-1227-3p, hsa-miR-1229-5p, hsa-miR-1343-3p, hsa-miR-197-5p, hsa-miR-1976, hsa-miR-3132, hsa-miR-4279, hsa-miR-4438, hsa-miR-455-5p, hsa-miR-4659a-5p, hsa-miR-4659b-5p, hsa-miR-4722-3p, hsa-miR-498-5p, hsa-miR-5089-5p, hsa-miR-619-5p, hsa-miR-6504-3p, hsa-miR-6506-5p, hsa-miR-660-3p, hsa-miR-6727-3p, hsa-miR-6742-3p, hsa-miR-6747-3p, hsa-miR-6783-3p, hsa-miR-6791-3p, hsa-miR-6829-3p, hsa-miR-6852-5p,
hsa-miR-6861-5p, hsa-miR-7151-3p, hsa-miR-939-3p
